cyanoamino acid metabolic pathway
Homo sapiens, Rat Genome Database Pathway Ontology annotations

Those metabolic reactions involving cyanoamino acids, amino acid derivatives that contain a cyanide group.

Identifier: PW:0000078
Parent terms: is a metabolic pathway of other amino acids
Evidence codes: IEA electronic annotation

Genes annotated directly: IEA from KEGG (7):
- SHMT2 (serine hydroxymethyltransferase 2)
- GGT7 (gamma-glutamyltransferase 7)
- GGT6 (gamma-glutamyltransferase 6)
- GBA3 (glucosylceramidase beta 3 (gene/pseudogene))
- GGT1 (gamma-glutamyltransferase 1)
- GGT5 (gamma-glutamyltransferase 5)
- SHMT1 (serine hydroxymethyltransferase 1)
